microRNA set: GO0043407 negative regulation of map kinase activity
Species: Homo sapiens
Database: miEAA, miRWalk GO mature

microRNAs (59):
- hsa-miR-191-5p
- hsa-miR-148a-3p
- hsa-miR-181a-5p
- hsa-miR-671-5p
- hsa-let-7c-5p
- hsa-miR-184
- hsa-miR-16-5p
- hsa-miR-324-3p
- hsa-miR-20a-3p
- hsa-miR-92a-3p
- hsa-miR-193b-3p
- hsa-miR-328-3p
- hsa-miR-31-5p
- hsa-miR-93-3p
- hsa-miR-335-5p
- hsa-miR-103a-3p
- hsa-let-7e-5p
- hsa-miR-370-3p
- hsa-miR-342-3p
- hsa-miR-1-3p
- hsa-miR-98-5p
- hsa-miR-128-3p
- hsa-miR-215-5p
- hsa-miR-338-3p
- hsa-miR-205-5p
- hsa-miR-425-5p
- hsa-miR-484
- hsa-miR-222-3p
- hsa-miR-27b-3p
- hsa-miR-3615
- hsa-miR-125a-3p
- hsa-miR-513a-3p
- hsa-miR-615-3p
- hsa-miR-29c-3p
- hsa-miR-19b-3p
- hsa-miR-34a-5p
- hsa-miR-155-5p
- hsa-miR-124-3p
- hsa-miR-326
- hsa-miR-877-3p
- hsa-let-7b-5p
- hsa-miR-10b-5p
- hsa-miR-186-5p
- hsa-miR-18a-3p
- hsa-miR-1914-5p
- hsa-miR-21-5p
- hsa-miR-1224-5p
- hsa-miR-26a-5p
- hsa-miR-32-5p
- hsa-miR-155-3p
- hsa-miR-454-3p
- hsa-miR-192-5p
- hsa-miR-877-5p
- hsa-miR-26b-5p
- hsa-miR-27a-3p
- hsa-miR-133a-3p
- hsa-miR-204-5p
- hsa-miR-22-3p
- hsa-miR-760
